# positive regulation of interleukin-1 beta production

Organism: Homo sapiens
Source: miEAA, miRPathDB GO Biological process mature

microRNAs (2):
hsa-miR-10a-5p, hsa-miR-223-3p
